Organism: Danio rerio
Source: ZFIN single-gene phenotypes, by affected structure or process
Aspect: zebrafish anatomy

Genes whose perturbation gives this phenotype (8):
- cyp21a2 (cytochrome P450 family 21 subfamily A member 2): (increased distribution) cyp21a2<uob2122/uob2122> ZDB-PUB-170923-1
- eya1 (EYA transcriptional coactivator and phosphatase 1): (quality) eya1<tm90b/tm90b> ZDB-PUB-060503-2
- fgf3 (fibroblast growth factor 3): (innervation decreased occurrence) fgf3<t24152/t24152> ZDB-PUB-130222-26; (vasculogenesis decreased occurrence) fgf3<t24152/t24152>; s896Tg ZDB-PUB-130222-26
- oxt (oxytocin): (vasculature malformed) s896Tg + MO2-oxt ZDB-PUB-111027-47; (absent) oxt<wz13/wz13>; zf3019Tg ZDB-PUB-181009-4
- oxtra (oxytocin receptor a): (vasculature malformed) s896Tg + MO1-oxtra ZDB-PUB-111027-47; (vasculature hypoplastic) s896Tg; y7Tg + MO1-oxtra ZDB-PUB-111027-47
- pomca (proopiomelanocortin a): (absent) pomca<zf3414/zf3414> ZDB-PUB-201212-23
- robo2 (roundabout, axon guidance receptor, homolog 2 (Drosophila)): (actin filament increased stability) robo2<ti272z/ti272z>; mu271Tg; wz06Tg (TL) ZDB-PUB-190611-11; (synapse decreased amount) robo2<ti272z/ti272z>; wz01Tg (TL) ZDB-PUB-190611-11
- slit3 (slit homolog 3 (Drosophila)): (synapse decreased amount) wz01Tg + MO1-slit3 (TL) ZDB-PUB-190611-11

Phenotype: neurohypophysis
Identifier: ZFA:0001271
Synonyms: posterior pituitary
Parent terms: is a anatomical entity; is a multi-tissue structure; part of hypophysis
